PHC1 16625203 ChIP-ChIP MESCs Mouse
Mus musculus, Enrichr library ChEA 2022

Study: PMID:16625203
Set type: target genes near binding peaks of a transcription factor in ChIP experiments
Resource: https://maayanlab.cloud/chea3/

Genes (700):
Abcb8, Dcc, Abhd6, Ccr9, Actrt3, Adam10, Adamts19, Adamts2, Adamts1, Adamts5, Adcy8, Adm, Adra1a, Adra1d, Adra2b, Adrb1, Agtr2, Alcam, Aldh1a2, Alx3, Alx4, Ankib1, Anp32a, Ar, Arg2, Arhgap20,
Arhgap29, Armc6, Arx, Asb3, Ascl1, Atf3, Atoh1, Atoh8, Atp2a2, Atp7b, Avpr1a, B3galt6, Bach2, Baiap2l1, Barx1, Barx2, Bcan, Bcl11a, Bcl11b, Bcl2l11, Bcor, Bdnf, Bin1, Bmi1, Bmp4,
Bmp6, Bmp7, Bnip3l, Boc, Brd4, Bsx, Cables1, Cacna2d3, Cacnb2, Cacnb3, Cadps2, Calcoco1, Caln1, Calr3, Camk2d, Cav1, Cbln2, Cbln4, Cbx2, Cbx4, Cbx8, Ccbe1, Ccdc12, Ccnd1, Ccnd2,
Ccni, Cd14, Cd44, Cdc42ep1, Cdca3, Cdh11, Cdh13, Cdh2, Cdh22, Cdh4, Cdh8, Cdk5r2, Cdkn1c, Cdkn2c, Cdx2, Cebpa, Chfr, Chrd, Chst2, Chst7, Chst8, Cited1, Cited4, Cldn2, Cldn3,
Clic6, Clock, Clpp, Clstn1, Cnih3, Cnr1, Cntfr, Cntnap1, Col12a1, Col19a1, Col27a1, Col2a1, Col4a1, Col4a2, Colec12, Comp, Corin, Cpne7, Crabp1, Creb1, Crhr1, Ctdspl, Cxcl12, Cxcr4, Cxxc4,
Cyp1b1, Cyp24a1, Cyp26a1, Cyp27b1, Dach1, Dbx1, Dgat2, Dhcr24, Dio3, Disc1, Dkk2, Dll1, Dll4, Dlx1, Dlx2, Dlx3, Dmrt1, Dmrt2, Dmrt3, Dmrta1, Dmrta2, Dnaja3, Dnaja4, Dpf3, Dtx3l,
Dusp4, Ebf1, Ebf2, Edil3, Eef1d, Efhd1, Efna5, Efnb2, Egr2, Egr3, Egr4, Eif5, En1, En2, Eny2, Eomes, Epas1, Epha5, Epha7, Erp29, Esx1, Evx1, Evx2, Fbn1, Fbn2,
Fbxl19, Fbxo45, Fem1a, Fev, Fgf16, Fgf3, Fgf5, Fgf8, Fgf9, Fgfr2, Fgfr3, Fli1, Flrt2, Flt1, Flt3, Flt4, Fosl2, Foxa1, Foxa2, Foxb2, Foxc1, Foxc2, Foxd1, Foxd4, Foxe1,
Foxe3, Foxf2, Foxg1, Foxl2, Foxp2, Foxq1, Fras1, Frat1, Frzb, Fst, Fxyd7, Fyco1, Fzd1, Fzd2, Fzd3, Fzd4, Fzd6, Gab1, Gab2, Gabra1, Gabra4, Gabrb1, Gad2, Gadd45g, Galnt12,
Gap43, Gata3, Gata4, Gata5, Gata6, Gbx2, Gdf10, Gdf6, Gdf7, Gdnf, Gfra1, Gfra2, Ghsr, Gjb2, Gmpr2, Gnal, Gngt1, Gp5, Gpc5, Gphn, Gpr108, Gpr50, Gpsm2, Gria3, Grid1,
Grik2, Grin2a, Grip1, Gsc, Gsk3b, Gsto1, Gtf2f1, Gtf2ird2, Gtpbp2, Hand1, Hapln4, Hcfc1r1, Helt, Hes5, Hes7, Hey1, Hey2, Hhex, Hhip, Hipk2, Hmga1, Hmga2, Hmx1, Hmx3, Hoxa1,
Hoxa10, Hoxa11, Hoxa13, Hoxa2, Hoxa3, Hoxa4, Hoxa5, Hoxa6, Hoxa9, Hoxb1, Hoxb13, Hoxb2, Hoxb3, Hoxb4, Hoxb6, Hoxb7, Hoxb8, Hoxc10, Hoxc12, Hoxc13, Hoxc4, Hoxc5, Hoxc6, Hoxc8, Hoxc9,
Hoxd10, Hoxd11, Hoxd13, Hoxd9, Hpcal4, Hpse, Hs3st1, Hs3st3b1, Hsd17b1, Hsf4, Hspa1a, Hspa1b, Hspa1l, Htr1a, Htr1b, Htr6, Htr7, Igf2, Igfbp5, Il15ra, Ina, Insm1, Irf2, Irf5, Irs4,
Irx1, Irx2, Irx3, Irx5, Isl1, Isl2, Jph1, Jun, Katnb1, Kazald1, Kcna1, Kcna6, Kcnab2, Kcnc4, Kcnj2, Kcnk12, Kcns3, Kctd8, Kif21a, Kirrel1, Kirrel3, Klf2, Klhdc1, Klhl5, Mafa,
Kremen2, Lats2, Lbx1, Lef1, Lepr, Lhx2, Lhx5, Lhx6, Lhx8, Lipg, Lmbrd1, Lmo1, Lmo2, Lmx1a, Lmx1b, Loxl3, Lrat, Lrba, Lrfn5, Lrp8, Lrrn1, Lrrtm1, Mab21l1, Mab21l2, Maf1,
Mafb, Map3k1, Mapk14, Ebf3, Marcks, Matn4, Meis1, Mertk, Mkks, Mllt3, Mmp16, Mrpl47, Mrps18b, Msh2, Msx1, Msx2, Ncbp2, Ncdn, Ndufb3, Ndufb5, Ndufs8, Nebl, Nedd8, Nefl, Negr1,
Nes, Neto1, Neurod2, Neurog1, Neurog2, Neurog3, Nfatc1, Nfia, Nfil3, Nfix, Nfkbib, Nfya, Nhlh2, Nkx1-2, Nkx2-2, Nkx2-3, Nkx2-4, Nkx2-5, Nkx6-1, Nkx6-2, Myc, Nol4, Npas2, Nphp4, Npnt,
Npr3, Nptx1, Npy, Nr2e1, Nr2f2, Tec, Nr6a1, Nrn1, Nrp1, Nrp2, Ntf3, Ntn1, Ntrk2, Ntrk3, Nubp2, Nudcd1, Ocln, Olig1, Olig2, Olig3, Onecut1, Onecut2, Onecut3, Opcml, Id3,
Osr1, Osr2, Otp, Otx1, Otx2, Ovol1, Paics, Paqr9, Parp9, Pax1, Pax2, Pax3, Pax5, Pax6, Pax7, Pax8, Pax9, Pcdh1, Pcdh10, Pcdh18, Pcdh7, Pcdh8, Pcdhga10, Pcdhga11, Pcdhga12,
Pcdhga3, Pcdhga8, Pcdhga9, Pcdhgb2, Pcdhgb5, Pcdhgb6, Pcdhgb7, Pcdhgc3, Pcdhgc4, Pcdhgc5, Pcsk5, Pdgfra, Pdik1l, Peg10, Peli2, Pfdn4, Pgr, Phf13, Phf6, Phlda2, Phldb2, Phox2a, Phox2b, Pip5k1c, Pitx1,
Pitx3, Pkp1, Plekhj1, Plxna4, Plxnc1, Pmaip1, Podxl, Pole3, Polrmt, Pou3f2, Pou3f3, Pou3f4, Pou4f2, Pou4f3, Ppat, Ppic, Ppm1l, Ppp1r10, Ppp1r14c, Ppp2r2c, Prcc, Prdm16, Prdm8, Prkag2, Prkci,
Prkg2, Rax, Prok2, Prox1, Psmb8, Ptger3, Ptger4, Ptpn13, Ptprm, Ptprt, Ptpru, Rab20, Rai2, Ranbp10, Rap2c, Rapgef3, Rasgrf1, Rel, Reln, Rem1, Rfx1, Rgl3, Rgs10, Rgs2, Rgs20,
Rheb, Riok3, Ripk2, Ripk4, Rnf150, Rnf5, Ror2, Rtn4rl1, Rtn4rl2, Ryr2, Scarf2, Sdf4, Sema3a, Sema3e, Sema5b, Sema6a, Sema6d, Serpine2, Setd7, Sez6l, Sf3a2, Sfrp2, Sfrp5, Sgce, Sgpp2,
Shc3, Shh, Shox2, Sidt1, Sim1, Sirt2, Six1, Six2, Six3, Six6, Slbp, Slc16a2, Slc24a2, Slc29a4, Slc30a2, Slc30a3, Slc32a1, Slit2, Slitrk3, Smarca2, Smo, Snx24, Snx4, Snx9, Sorcs3,
Sox11, Sox18, Sox21, Sox3, Sox7, Sox9, Sp1, Sp7, Sp8, Spon1, Spred1, Spry1, Spsb4, Srd5a2, Sstr1, Sstr4, St13, St6gal1, St8sia2, St8sia3, Stk40, Stxbp6, Svep1, Tacstd2, Tal1,
Tarbp2, Tbc1d4, Tbcc, Tbr1, Tbx15, Tbx18, Tbx2, Tbx20, Tbx3, Tbx4, Tbx5, Tcf21, Tdrd6, Tesc, Tgfbr1, Thbd, Thoc1, Thpo, Tiam2, Tifa, Tigd5, Timm9, Tll1, Tlx1, Tlx2,
Tlx3, Tmeff2, Tnfrsf1a, Tnfsf9, Tox, Tpm1, Tpm2, Trhde, Trib2, Trpv4, Tsnaxip1, Tulp1, Twist2, Ube2j1, Ucn, Unc13b, Unc5c, Unc5d, Uncx, Usp48, Usp5, Vav3, Vax1, Vax2, Vgll2,
Vsx1, Vwa2, Wdfy3, Wdr46, Wdr53, Wnt1, Wnt16, Wnt2b, Wnt3, Wnt5a, Wt1, Xpa, Zar1, Zc3h8, Zc3hav1, Zdhhc14, Zfpm1, Zfpm2, Zic1, Zic2, Zic4, Zmat5, Znrf2, Znrf4
